Organism: Homo sapiens
Source: DSigDB
Evidence: text mining of abstracts

Genes named with it (8):
- F9 (coagulation factor IX): PMID 20450489, 24615823, 24240167, 24148431, 22109100, 21288166
- PLAT (plasminogen activator, tissue type): PMID 23188127, 21090123, 23348428, 22782575, 22183066, 22327096
- VWF (von Willebrand factor): PMID 20158381, 22552380, 22672786, 22957530, 22045525, 22782575
- WDTC1 (WD and tetratricopeptide repeats 1): PMID 22809844, 23531064, 24564318, 23865363, 21848368, 23016746
- HPD (4-hydroxyphenylpyruvate dioxygenase): PMID 22792720, 21959792, 22371262, 24161661, 23746209
- F3 (coagulation factor III, tissue factor): PMID 22327225, 23323327, 21167902, 20181379, 22566466, 23517528
- VEGFA (vascular endothelial growth factor A): PMID 23438282, 24845047, 22944728, 22957530, 22871831
- TFRC (transferrin receptor): PMID 23937416, 23937416, 24564318, 19804899, 21143557, 22211247

Compound: HIRUDIN
